Organism: Homo sapiens
Source: Enrichr library Rare Diseases GeneRIF Gene Lists
Set type: genes associated with a disease
Resource: https://www.ncbi.nlm.nih.gov/gene/about-generif

Genes (47):
AKT1 ANGPT1 ANGPT2 BCL2 CD19 CDKN1A CDKN2A FOXP3 HLA-A HMOX1 HTRA2 IFNG IFNL3 IL10 IL10RA IL15 IL1A IL1R1 IL2 IL27 IL6 KLRK1 LTA MMP9 MS4A1
MTOR MYD88 NCR1 NCR3 PPARG PRDM1 PTPN6 RASSF1 SH2D1A SLC11A1 SMAD3 SOCS1 SOCS3 SYK TGFB1 TNF TNFRSF1A TNFRSF1B TNFRSF8 VEGFA XBP1 XIAP

Set: Post-transplant lymphoproliferative disease
